Organism: Homo sapiens
Source: ChEA3 tissue library, ovary
Content: genes co-expressed with the factor in samples of this tissue

Co-expressed genes (300):
VSTM5, FAM86KP, TLE1P1, GOLGA6L3P, AC073465.1, CARM1, KCNMB3P1, USP12PX, GSTM5P1, RP11-289I10.2, RP11-3L10.3, RPS3AP43, RP11-467L19.8, MRPL20P1, RP11-466J24.1, FCF1P9, RP6-204F4.2, RP4-725G10.3, RP11-393K19.1, SDAD1P2, RP5-1024G6.9, KRT8P13, RAX, KRT18P43, RPL23AP51,
RP11-471G13.2, CTD-2230M5.3, TYRL, RP5-947P14.2, CARTPT, MTND2P6, AC017078.1, HMGN1P30, MTND1P36, RP11-342F21.1, PADI6, IPO7P2, NDUFB9P1, RP11-19G24.1, KRT18P4, PRB3, RP11-844G16.1, SLC22A6, RP11-109N23.1, POPDC3, RPSAP74, RP11-577N1.2, RP11-546M4.1, FAM30B, TRAV23DV6,
ASB16, RP11-347J14.4, ARL2BPP2, ST13P19, RPSAP16, RP11-177B4.1, FAM8A2P, TBC1D3P3, GSTM2, OR52Z1, NSG2, RP11-311P8.2, RP11-16F15.4, UBQLN3, ACTL9, CICP5, CASS4, OR8B2, AC008155.2, PALB2, TACR2, RP11-742D12.1, RBM24, BNIP3P36, RP11-81M19.1,
RP11-95J11.1, CTC-563A5.4, RP11-84A14.6, AC016716.1, AMHR2, ELMO2P1, RP11-477J21.2, ZPR1P1, RIMKLBP1, UNC79, HMGB3P10, ACTN3, AC004987.10, HNRNPA1P27, TRAV13-1, DGAT2L7P, OR10AD1, RP11-44N12.4, RPF2P1, HMGB1P7, RP11-641C17.4, RP11-204M4.1, HTR3E, MTND4P15, NPIPA7,
L3MBTL3, TESC, IL5, RP11-320N7.1, CTD-2054N24.1, SOWAHC, GMFBP1, H2BW2, RP11-767N6.2, CSRP3, TPT1P8, TNFRSF13B, AC083873.4, OR4C50P, OR5T1, EIF1P3, RP11-278J20.2, IGKV2-10, ADAMTSL5, RP11-805L22.2, LMOD2, TTN, WDR37, MYL2, CA3,
RP11-62C3.10, DUSP16, ODAD1, AE000658.25, GINS3, PGK1P2, RCC2P6, PA2G4P3, KRT18P63, AC092835.2, RP11-574E24.3, MTMR11, LDHC, GORASP1, ZNF603P, H2AZP3, CTD-2528L19.3, NDUFAB1P1, ACVR1C, KRT24, RASGEF1C, RP11-79P5.3, DUXAP4, NCR1, MYH7,
MLX, PRADC1P1, TRIM50, MAEA, MYBPC1, PSRC1, BARHL2, SMTNL1, ANKRD54, NRSN2, PTPRVP, SEPTIN4, TAMALIN, NPM1P29, NEK5, GPIHBP1, UNC45B, ZNF792, KCTD9P5, OR5M6P, PRDM13, KRT18P58, C22orf31, MRPS36P1, CNTNAP3P5,
CICP23, RP11-12N13.1, TNNC1, NKX2-1, GNRHR2P1, NPW, MYL11, MYLK2, PSMD9, PIP5K1P1, AC005176.2, SOX1, THUMPD2, HBQ1, GNGT2, MYOM2, VEZF1P1, NEFH, SIRPG, GABRA5, KRT42P, SEC24A, TPD52L3, STAG3, CATSPERZ,
CENPIP1, RP11-1305N21.3, INGX, SHC1P2, DNMT1, LA16C-349E11.1, CAMK2A, ELMOD1, RP11-365O16.1, AC073091.2, ACTN1, AFG2B, CACNA1S, METTL27, TMEM185B, OXTR, MAFA, CCNB1IP1, MTMR8, SPC25, DNAI7, ASH2L, NLRP10, FZD9, AK3P2,
CCNF, AC018641.7, CTBP2, VWA5B2, RP11-432I13.6, AC062016.3, PTPRA, TPSAB1, PLEKHG4, RP11-1070B7.2, IZUMO2, COCH, AMOTL2, CKM, ANKRD20A10P, HOMEZ, RP13-977J11.5, RP5-1021I20.4, FLNC, NINL, OR7E85P, RP11-211G3.2, FHL2, LGALS14, CCDC177,
OTOP2, AC084219.2, RPRML, ELOVL2, RP11-45P15.2, ZFR2, ASB5, WNT3, HSPB2, NEB, ELOVL4, RFLNB, POLR2C, GUSBP6, CTD-3162L10.5, IGKV1-8, MARCHF10, CHURC1-FNTB, VN1R88P, UCHL1, CDH24, NOLC1, FABP5P7, GTF3C4, B4GALNT1,
AC005077.8, DNAH10OS, IGLON5, CIDECP1, AC140076.1, RP11-364B6.2, BRSK2, ZYG11A, MYO1C, TNNT3, RP11-403D15.1, FAM241B, TRIM65, TCP10L3, TET1P1, ANKRD63, RP11-887P2.3, LY6K, FBXL6, RP11-128A6.3, INA, SOBP, RPL23AP97, TROAP, ZNF444P1

Transcription factor: LHX6 (LIM homeobox 6)
